Organism: Mus musculus
Source: Mouse Genome Informatics, Mammalian Phenotype annotations of single-gene genotypes

Genes whose perturbation gives this phenotype (13):
- Ghrl (ghrelin): Ghrl<tm1Rgs>/Ghrl<tm1Rgs> PMID:19666521
- Ccdc7a (coiled-coil domain containing 7A): Ccdc7a<Tg(Prnp-Sirt1)10Imai>/? PMID:24011076
- Slc2a1 (solute carrier family 2 (facilitated glucose transporter), member 1): Slc2a1<Rgsc200>/Slc2a1<+> PMID:31399478
- Tfap2b (transcription factor AP-2 beta): Tfap2b<em1Sleep>/Tfap2b<+> PMID:32878901; Tfap2b<em2Sleep>/Tfap2b<+> PMID:32878901; Tfap2b<tm1b(EUCOMM)Wtsi>/Tfap2b<+> PMID:32878901
- P2rx7 (purinergic receptor P2X, ligand-gated ion channel, 7): P2rx7<tm1.1(P2RX7)Jde>/P2rx7<tm2.1(P2RX7*)Jde> PMID:29079688
- Hnmt (histamine N-methyltransferase): Hnmt<tm1a(KOMP)Wtsi>/Hnmt<tm1a(KOMP)Wtsi> PMID:29162912
- Sik3 (SIK family kinase 3): Sik3<Slp>/Sik3<+> PMID:27806374; Sik3<Slp>/Sik3<Slp> PMID:27806374
- Qrfp (pyroglutamylated RFamide peptide): Qrfp<tm1Stak>/Qrfp<tm1Stak> PMID:27835635
- Atp1a3 (ATPase, Na+/K+ transporting, alpha 3 polypeptide): Atp1a3<Myk>/Atp1a3<+> PMID:22025725
- Hcrt (hypocretin): Hcrt<tm1Ywa>/Hcrt<tm1Ywa> PMID:12797957
- Hcrtr2 (hypocretin (orexin) receptor 2): Hcrtr2<tm1Ywa>/Hcrtr2<tm1Ywa> PMID:12797957
- Npsr1 (neuropeptide S receptor 1): Npsr1<em1Yfu>/Npsr1<+> PMID:31619542
- Adcy3 (adenylate cyclase 3): Adcy3<tm1Drs>/Adcy3<tm1Drs> PMID:26868444

Further genes annotated to more specific terms (2):
- Upf3b (UPF3 regulator of nonsense transcripts homolog B (yeast))
- If1 (NDV-induced circulating interferon)

Phenotype: abnormal non-rapid eye movement sleep pattern
any anomaly in the frequency or duration of the sleep stages characterized by distinct EEG patterns, decreased metabolic activity, slowed breathing and heart rate, and the absence of rapid eye movement and dreaming
Identifier: MP:0012289
Synonyms: abnormal NREM sleep pattern
Parent terms: is a abnormal sleep pattern
Child terms with annotated genes: abnormal slow-wave sleep pattern (3)
